extrinsic component of external side of plasma membrane (GO:0031232)
Homo sapiens, miEAA, GO Annotations indirect mature

microRNAs (72):
hsa-miR-6882-5p hsa-miR-483-5p hsa-miR-7106-5p hsa-miR-215-5p hsa-miR-196a-5p hsa-miR-335-5p hsa-miR-1182 hsa-miR-1343-5p hsa-miR-1912-3p hsa-miR-3135b hsa-miR-8089 hsa-miR-744-3p hsa-miR-5590-5p hsa-miR-6515-5p hsa-miR-939-5p hsa-miR-759 hsa-miR-6763-5p hsa-miR-1249-5p hsa-miR-367-5p hsa-miR-7107-5p hsa-miR-1304-3p hsa-miR-3126-5p hsa-miR-6761-5p hsa-miR-500b-3p hsa-miR-6758-5p
hsa-miR-7851-3p hsa-miR-26b-5p hsa-miR-607 hsa-miR-4446-3p hsa-miR-6852-5p hsa-miR-4423-5p hsa-miR-192-5p hsa-miR-3174 hsa-miR-6873-5p hsa-miR-3976 hsa-miR-193a-5p hsa-miR-124-3p hsa-miR-6501-5p hsa-miR-6764-5p hsa-miR-4700-5p hsa-miR-4802-5p hsa-miR-4656 hsa-miR-4760-3p hsa-miR-3612 hsa-miR-221-3p hsa-miR-30a-5p hsa-miR-6875-5p hsa-miR-1915-3p hsa-miR-6864-5p hsa-miR-4430
hsa-miR-4721 hsa-miR-6797-5p hsa-miR-1208 hsa-miR-7845-5p hsa-miR-3973 hsa-miR-4695-5p hsa-miR-1303 hsa-miR-130b-5p hsa-miR-1295b-5p hsa-miR-3150a-3p hsa-miR-650 hsa-miR-520h hsa-miR-3175 hsa-miR-3652 hsa-miR-4667-5p hsa-miR-6760-3p hsa-miR-6825-5p hsa-miR-5586-3p hsa-miR-140-5p hsa-miR-6856-5p hsa-miR-765 hsa-miR-520g-3p
